short uterine horn
Mus musculus, Mouse Genome Informatics, Mammalian Phenotype annotations of single-gene genotypes

length reduction or truncation of either one of the pair of tubular extensions from the uterine body where the uterus and the uterine tubes meet

Identifier: MP:0009089
Synonyms: decreased uterine horn length; short cornu uteri; short metral horn; truncated uterine horn
Parent terms: is a abnormal uterine horn morphology

Genes whose perturbation gives this phenotype (2):
- Ap3b1 (adaptor-related protein complex 3, beta 1 subunit): Ap3b1<pe>/Ap3b1<pe> PMID:32016796
- Drd2 (dopamine receptor D2): Drd2<tm1Low>/Drd2<tm1Low> PMID:9247267
